Disease: central conducting lymphatic anomaly
Species: Homo sapiens
Database: Rat Genome Database disease ontology annotations
Description: A lymphatic system disease that is characterized by dysfunction of the thoracic duct or cisterna chyli, leading to a retrograde flux of lymphatic fluid or abnormal drainage of lymphatic fluid and that has material basis in heterozygous mutation in the EPHB4 gene on chromosome 7q22.
Identifier: DOID:0081030
Synonyms: central conduction lymphatic anomaly; HFASD; LMPHM7; lymphatic malformation 7; nonimmune hydrops fetalis and/or atrial septal defect
Parent terms: is a hereditary lymphedema; is a autosomal dominant disease; is a atrial heart septal defect; is a Hydrops Fetalis
Evidence codes: IAGP association of genotype and phenotype; ISS sequence or structural similarity

Genes annotated directly (2):
- EPHB4 (EPH receptor B4): IAGP from ClinVar; IAGP from OMIM; IAGP from ClinVar PMID:21348050; 2 more
- MDFIC (MyoD family inhibitor domain containing): ISS from MouseDO
